# Molluscum contagiosum virus subtype 1 MC066L (gene: MC066L)

Organism: Homo sapiens
Source: Enrichr library Virus-Host PPI P-HIPSTer 2020
Set type: human proteins that interact, or are predicted to interact, with a virus or viral protein
Resource: http://phipster.org/

Genes (22):
GPX1 ELAVL1 VARS1 LILRB2 SRC SP1 BRCA1 GPX3 YY1 APP GPX4 GPX5 GPX8 PFAS GPX7 SCO1 GPX2 ATM STAT3 TP53 STAT1 GRB2
